Organism: Rattus norvegicus
Source: Reactome, Enrichment Map gene sets
Note: members projected from human orthologs

Genes (30):
- Arhgef28 (Rho guanine nucleotide exchange factor 28)
- Tiam1 (TIAM Rac1 associated GEF 1)
- Actb (actin, beta)
- Rock2 (Rho-associated coiled-coil containing protein kinase 2)
- Rac1 (Rac family small GTPase 1)
- Itsn1 (intersectin 1)
- Cdc42 (cell division cycle 42)
- Grin2b (glutamate ionotropic receptor NMDA type subunit 2B)
- Arpc3 (actin related protein 2/3 complex, subunit 3)
- Yes1 (YES proto-oncogene 1, Src family tyrosine kinase)
- Kalrn (kalirin, RhoGEF kinase)
- Rasa1 (RAS p21 protein activator 1)
- Actr2 (actin related protein 2)
- Fyn (FYN proto-oncogene, Src family tyrosine kinase)
- Arpc2 (actin related protein 2/3 complex, subunit 2)
- Src (SRC proto-oncogene, non-receptor tyrosine kinase)
- Actg1 (actin, gamma 1)
- Ptk2 (protein tyrosine kinase 2)
- Rhoa (ras homolog family member A)
- Arpc4 (actin related protein 2/3 complex, subunit 4)
- Arpc1a (actin related protein 2/3 complex, subunit 1A)
- Hras (HRas proto-oncogene, GTPase)
- Sdc2 (syndecan 2)
- Arpc1b (actin related protein 2/3 complex, subunit 1B)
- Actr3 (actin related protein 3)
- Rock1 (Rho-associated coiled-coil containing protein kinase 1)
- Arpc5 (actin related protein 2/3 complex, subunit 5)
- Lyn (LYN proto-oncogene, Src family tyrosine kinase)
- Grin1 (glutamate ionotropic receptor NMDA type subunit 1)
- Pak1 (p21 (RAC1) activated kinase 1)

Pathway: EPHB-mediated forward signaling
Identifier: R-RNO-3928662.1
